Gene list: Mechanical Allodynia
Species: Homo sapiens
Database: Enrichr library DisGeNET
Set type: genes associated with a disease
Resource: https://www.disgenet.org

Genes (107):
TLR5, RAG1, SLC52A1, GFAP, IL6, CACNA1H, ITGA2, BDKRB2, MPZ, CXCL8, WNT5A, CAMK2A, TRPV1, HMGB1, P2RY12, COMT, PRKCE, HOXD1, NOS2, GAD1, IL1A, GRIN1, ERVW-1, MAPK7, AIF1,
CNR2, PRKCG, RAF1, MAPK1, KNG1, GDNF, TRPA1, SYN2, NOS1, TRPV4, MIR219A1, CARTPT, ADM, F2RL1, CRHR1, ITIH4, DRD3, P2RX7, IGF1, NR1I2, PTGS2, TMPRSS2, MAPK9, MC1R, PTGER1,
FOS, GRIN2B, OPRM1, SPARC, TNF, MAPK8, ALOX5, IL1B, PNOC, BDKRB1, SCN11A, IL24, SCN10A, THBD, ERVK-6, INSR, CSK, CNR1, TNFRSF11B, AGER, NGF, TMEM100, PTHLH, IL1RN, CACNA2D1,
GAL, ANK1, PIEZO2, TAC1, SLC12A5, HTR2A, TACR1, EDN1, CCR2, TBCA, AVP, CCKBR, CALCA, AGT, PRKCZ, NTF3, CCL2, P2RX2, PROK2, PDYN, CXCL13, SLC1A2, ALOX12, IL10, PIP,
VIP, MAPK3, MMP3, PROKR1, PTGS1, GLA, P2RX3
